Organism: Drosophila melanogaster
Source: FlyBase phenotype annotations (phenotypic class, or the anatomical structure affected)

Genes whose perturbation gives this phenotype (50):
- Arp3 (Actin-related protein 3): Arp3<515FC> (somatic clone) PMID:19543274
- Axn (Axin): Axn<1511> (somatic clone) PMID:29093440; Axn<S044230> (somatic clone, increased number) PMID:29093440
- boi (brother of ihog): boi<d04197> PMID:21098113; boi<e01708> PMID:21098113
- cher (cheerio): cher<EP3715> PMID:12885568; cher<EPSΔ5> PMID:12885568
- Chsy (Chondroitin sulfate synthase): Chsy<2> (absent) PMID:37694610
- cos (costa): cos<H29> (somatic clone) PMID:29093440
- crc (cryptocephal): crc<MI02300-GFSTF.1> (decreased number) PMID:34919148
- Cul2 (Cullin 2): Cul2<EY09124> PMID:21869472
- da (daughterless): da<hs.PSP> (heat sensitive) PMID:12070099; da<lyh> PMID:11731451; da<lyh> PMID:12070099
- Delta (delta): Delta<M> (anterior) PMID:14536057; Delta<M3> (cell non-autonomous, somatic clone) PMID:17332535; Delta<M3> PMID:17332535; 1 more
- egh (egghead): egh<62d18> (germline clone) PMID:9012507; egh<25> PMID:9012507; egh<27> (germline clone) PMID:9012507; 3 more
- fng (fringe): fng<13> (cell non-autonomous, somatic clone) PMID:11493544
- fs(1)Yb (female sterile (1) Yb): fs(1)Yb<M104-3> PMID:7635286; fs(1)Yb<M104-1> PMID:7635286
- fu (fused): fu<52> (somatic clone) PMID:12163413; fu<52> PMID:12163413
- H (Hairless): H<mutNLS3NES> (increased number) PMID:38790181; H<25> (somatic clone) PMID:11390359; H<WA> (increased number) PMID:38790181
- hh (hedgehog): hh<hs.PI> (oogenesis, temperature conditional) PMID:8620839; hh<αTub84B.PB> (ectopic) PMID:9927465; hh<αTub84B.PB> PMID:9927465
- Hs2st (Heparan sulfate 2-O-sulfotransferase): Hs2st<d267> PMID:24133213
- kel (kelch): kel<DE1> PMID:15979065
- l(2)gd1 (lethal (2) giant discs 1): l(2)gd1<d7> (somatic clone) PMID:23178945
- lky (leaky): lky<KO> PMID:36342916
- Mettl3 (Methyltransferase like 3): Mettl3<c1> PMID:21873203
- mys (myospheroid): mys<11> (somatic clone) PMID:17013875
- N (Notch): N<l1N-ts1> PMID:9012507; N<l1N-ts1> PMID:11252183; N<l1N-ts1> PMID:8951079; 6 more
- Nhe2 (Na[+]/H[+] hydrogen exchanger 2): Nhe2<null> PMID:27821494
- ph-p (polyhomeotic proximal): ph-p<lac> PMID:14993188; ph-p<lac> (ectopic) PMID:14993188
- pigs (pickled eggs): pigs<1> PMID:20150280
- Pka-R2 (Protein kinase, cAMP-dependent, regulatory subunit type 2): Pka-R2<EP2162> PMID:10781603
- Ppcs (Phosphopantothenoylcysteine synthetase): Ppcs<1>
- ptc (patched): ptc<S2> (somatic clone, increased number) PMID:29093440; ptc<S2> (somatic clone, increased number) PMID:11279500
- pum (pumilio): pum<04277> PMID:10471709
- r2d2 (r2d2): r2d2<1> PMID:18299191; r2d2<1> (somatic clone) PMID:18299191
- Rap1 (Rap1 GTPase): Rap1<rvB1> PMID:9927420
- Sce (Sex combs extra): Sce<1> (cell non-autonomous, ectopic, somatic clone) PMID:14993188
- Scm (Sex comb on midleg): Scm<D1> (ectopic) PMID:14993188
- slmb (supernumerary limbs): slmb<unspecified> (somatic clone) PMID:15857915
- smo (smoothened): smo<unspecified> (somatic clone) PMID:10769240
- so (sine oculis): so<3> PMID:12403709
- sqd (squid): sqd<j4B4> (germline clone) PMID:16291786
- sqh (spaghetti squash): sqh<hs.PE> PMID:8625837
- Src64B (Src oncogene at 64B): Src64B<Δ17> PMID:15979065
- Stat92E (Signal-transducer and activator of transcription protein at 92E): Stat92E<06346> (cell autonomous) PMID:14536057; Stat92E<j6C8> (anterior, cell autonomous) PMID:14536057
- stl (stall): stl<1> PMID:15454537; stl<3> PMID:15454537; stl<8-1204> PMID:15454537; 5 more
- Su(dx) (Suppressor of deltex): Su(dx)<JD> PMID:38785929; Su(dx)<sp> (decreased number) PMID:38785929
- su(f) (suppressor of forked): su(f)<8> (heat sensitive) PMID:10354470
- toc (toucan): toc<PR3> PMID:9362455; toc<otu.PG> PMID:9362455; toc<PR12> PMID:9362455
- TSG101 (Tumor susceptibility gene 101): TSG101<2> (somatic clone) PMID:24762813
- upd1 (unpaired 1): upd1<hs.PM> (increased number) PMID:11830571
- Vps25 (Vacuolar protein sorting 25): Vps25<A3> (somatic clone) PMID:24762813
- Vps60 (Vacuolar protein sorting 60): Vps60<d08528-f02548> (somatic clone) PMID:24762813
- wg (wingless): wg<hs.PN> PMID:8898240

Phenotype: stalk follicle cell
Cell that is part of the stalk connecting adjacent egg chambers in a vitellarium. Each stalk is usually composed of 5-8 interdigitating stalk follicle cells.
Identifier: FBbt:00004910
Synonyms: interfollicle cell; interfollicular stalk cell; stalk cell
Parent terms: is a follicle cell
